Marginal Zone B-Cell Lymphoma
Homo sapiens, Enrichr library DisGeNET

Set type: genes associated with a disease
Resource: https://www.disgenet.org

Genes (73):
DRC1, NOS2, HLA-B, MYC, LOC102723407, TLR10, BIRC3, CDR3, BTNL2, IGH, PTPRJ, CASP8, STMN1, NOS1, LAIR1, LTA, CASP3, RHOH, CIB1, PAX5, MLH1, C1QC, TLR1, LOC105379528, TLR6,
CDH1, VCAM1, CCND1, TP53, BCL6, FCRL4, SAMD9L, MME, CXCR3, TNFAIP3, LONP1, SLC3A2, CDKN1B, IGHV3-69-1, CASP10, MYD88, SPN, MALT1, GSTP1, BIK, ROR1, PIM1, TLR2, CARD11, IGHV3OR16-7,
GPR34, ATM, TYMS, FOXP1, ICAM1, MUM1, AICDA, BCL2, MIR150, TNF, BCL10, IRF5, CXCR5, DSP, MDM2, FAS, CRNN, FCER2, SLC35B2, AKT1, MCL1, LOC390714, MIR155
